Organism: Homo sapiens
Source: Enrichr library Rare Diseases AutoRIF Gene Lists
Set type: genes associated with a disease
Resource: https://amp.pharm.mssm.edu/geneshot/

Genes (13):
- FERD3L (Fer3 like bHLH transcription factor)
- CISH (cytokine inducible SH2 containing protein)
- CACNA2D2 (calcium voltage-gated channel auxiliary subunit alpha2delta 2)
- FGFR3 (fibroblast growth factor receptor 3)
- DOCK3 (dedicator of cytokinesis 3)
- FGFR2 (fibroblast growth factor receptor 2)
- TWIST1 (twist family bHLH transcription factor 1)
- FGFR1 (fibroblast growth factor receptor 1)
- PRPS1L1 (phosphoribosyl pyrophosphate synthetase 1 like 1)
- IHH (Indian hedgehog signaling molecule)
- RAB23 (RAB23, member RAS oncogene family)
- SNX13 (sorting nexin 13)
- MAPKAPK3 (MAPK activated protein kinase 3)

Set: Symphalangism brachydactyly craniosynostosis
